GO term: cyclic-nucleotide phosphodiesterase activity
Species: Candida tropicalis MYA-3404
Database: Gene Ontology annotations
Description: Catalysis of the reaction: a nucleoside cyclic phosphate + H2O = a nucleoside phosphate.
Identifier: GO:0004112
Parent terms: is a phosphoric diester hydrolase activity
Child terms with annotated genes: 3',5'-cyclic-nucleotide phosphodiesterase activity (2)
Aspect: molecular function
Evidence codes: IEA electronic annotation

Genes annotated directly (3):
- PDE1 (3',5'-cyclic-nucleotide phosphodiesterase PDE1): enables, IEA
- CTRG_00666 (2',3'-cyclic-nucleotide 3'-phosphodiesterase): enables, IEA
- PDE2 (3',5'-cyclic-nucleotide phosphodiesterase): enables, IEA
